Phenotype: decreased copper level
Species: Mus musculus
Database: Mouse Genome Informatics, Mammalian Phenotype annotations of single-gene genotypes
Description: reduction in the concentration in the body of the metallic element atom that has formula Cu, and normally occurs as a cofactor for a number of proteins including amine oxidases and chaperone proteins
Identifier: MP:0014540
Synonyms: reduced copper level
Parent terms: is a abnormal copper level
Child terms with annotated genes: decreased liver copper level (3); decreased brain copper level (4)

Genes whose perturbation gives this phenotype (1):
- Atp7a (ATPase, copper transporting, alpha polypeptide): Atp7a<Mo-ml>/Y

Further genes annotated to more specific terms (4):
Slc31a1 Atp7b Prnp Atox1
